# platelet-derived growth factor alpha-receptor activity

Organism: Rattus norvegicus
Source: Gene Ontology annotations
Aspect: molecular function
Evidence codes: IBA biological aspect of ancestor; IDA direct assay; IEA electronic annotation; ISO sequence orthology

Combining with platelet-derived growth factor isoform PDGF-AA, PDGF-BB or PDGF-AB to initiate a change in cell activity.

Genes annotated directly (1):
- Pdgfra (platelet derived growth factor receptor alpha): enables, IDA PMID:2157969; IEA; IBA; ISO

Identifier: GO:0005018
Synonyms: alphaPDGF receptor activity; PDGF alpha-receptor activity
Parent terms: is a platelet-derived growth factor receptor activity
